# combined oxidative phosphorylation deficiency 3

Organism: Rattus norvegicus
Source: Alliance of Genome Resources disease annotations
Evidence codes: IEA electronic annotation

A combined oxidative phosphorylation deficiency that has material basis in homozygous or compound heterozygous mutation in the TSFM gene on chromosome 12q14.1.

Associated genes (1):
- Tsfm (Ts translation elongation factor, mitochondrial): implicated via orthology, IEA based on TSFM (Hsa)

Identifier: DOID:0111486
Synonyms: concentric cardiomyopathy, hypotonia, and lactic acidosis; COXPD3; encephalomyopathy, respiratory failure, and lactic acidosis; fatal mitochondrial disease due to combined oxidative phosphorylation defect type 3; fatal mitochondrial disease due to COXPD3; TSFM-related condition
Parent terms: is a autosomal recessive disease; is a combined oxidative phosphorylation deficiency; is a lactic acidosis; is a mitochondrial myopathy; is a Muscle Hypotonia
